# NERATINIB

Organism: Homo sapiens
Source: Probes & Drugs

Targets (118):
- ABCB11 (ATP binding cassette subfamily B member 11): cellular pActivity 4.6
- ABCC4 (ATP binding cassette subfamily C member 4 (PEL blood group)): cellular pActivity 4.64
- ABL1 (ABL proto-oncogene 1, non-receptor tyrosine kinase): biochemical pActivity 5.18
- ADCK5 (aarF domain containing kinase 5): biochemical pActivity 6.1
- ADRA1A (adrenoceptor alpha 1A): biochemical pActivity 4.7
- AVPR2 (arginine vasopressin receptor 2): biochemical pActivity 4.66
- AXL (AXL receptor tyrosine kinase): biochemical pActivity 6.72
- BLK (BLK proto-oncogene, Src family tyrosine kinase): biochemical pActivity 7.07
- BTK (Bruton tyrosine kinase): biochemical pActivity 6.36
- CAMK1D (calcium/calmodulin dependent protein kinase ID): biochemical pActivity 5.25
- CDK16 (cyclin dependent kinase 16): biochemical pActivity 5.64
- CDK7 (cyclin dependent kinase 7): biochemical pActivity 5.29
- CHEK1 (checkpoint kinase 1): biochemical pActivity 5.24
- CHEK2 (checkpoint kinase 2): biochemical pActivity 6.07
- CSF1R (colony stimulating factor 1 receptor): biochemical pActivity 6.17
- CSK (C-terminal Src kinase): biochemical pActivity 6.26
- CSNK1E (casein kinase 1 epsilon): biochemical pActivity 6.54
- CSNK1G2 (casein kinase 1 gamma 2): biochemical pActivity 5.18
- CSNK1G3 (casein kinase 1 gamma 3): biochemical pActivity 5.11
- DLK1 (delta like non-canonical Notch ligand 1): biochemical pActivity 6.43
- DRD2 (dopamine receptor D2): biochemical pActivity 5.0
- DSTYK (dual serine/threonine and tyrosine protein kinase): biochemical pActivity 5.19
- EGFR (epidermal growth factor receptor): inhibitor; covalent; biochemical pActivity 7.04; cellular pActivity 8.52; drug target
- EIF2AK4 (eukaryotic translation initiation factor 2 alpha kinase 4): biochemical pActivity 7.02
- EPHB6 (EPH receptor B6): biochemical pActivity 5.55
- ERBB2 (erb-b2 receptor tyrosine kinase 2): inhibitor; covalent; biochemical pActivity 7.72; cellular pActivity 8.01; drug target
- ERBB3 (erb-b2 receptor tyrosine kinase 3): biochemical pActivity 8.11
- ERBB4 (erb-b2 receptor tyrosine kinase 4): biochemical pActivity 8.62; cellular pActivity 7.72
- FECH (ferrochelatase): biochemical pActivity 5.22
- FER (FER tyrosine kinase): biochemical pActivity 6.29
- FES (FES proto-oncogene, tyrosine kinase): biochemical pActivity 6.23
- FGR (FGR proto-oncogene, Src family tyrosine kinase): biochemical pActivity 5.72
- FLT3 (fms related receptor tyrosine kinase 3): biochemical pActivity 5.31
- FYN (FYN proto-oncogene, Src family tyrosine kinase): biochemical pActivity 5.19
- GAK (cyclin G associated kinase): biochemical pActivity 6.6
- GHSR (growth hormone secretagogue receptor): biochemical pActivity 5.5
- HCK (HCK proto-oncogene, Src family tyrosine kinase): biochemical pActivity 6.14
- HIPK4 (homeodomain interacting protein kinase 4): biochemical pActivity 5.82
- HRH2 (histamine receptor H2): biochemical pActivity 5.91
- HTR2A (5-hydroxytryptamine receptor 2A): biochemical pActivity 5.07
- IGF1R (insulin like growth factor 1 receptor): cellular pActivity 6.72
- INSR (insulin receptor): biochemical pActivity 5.52; cellular pActivity 6.54
- INSRR (insulin receptor related receptor): biochemical pActivity 5.34
- IRAK1 (interleukin 1 receptor associated kinase 1): biochemical pActivity 5.64
- JAK3 (Janus kinase 3): biochemical pActivity 5.7
- KCNH2 (potassium voltage-gated channel subfamily H member 2): biochemical pActivity 4.79
- KDR (kinase insert domain receptor): inhibitor; biochemical pActivity 6.07
- LCK (LCK proto-oncogene, Src family tyrosine kinase): biochemical pActivity 6.46
- LYN (LYN proto-oncogene, Src family tyrosine kinase): biochemical pActivity 5.95
- MAP2K1 (mitogen-activated protein kinase kinase 1): biochemical pActivity 6.68
- MAP2K2 (mitogen-activated protein kinase kinase 2): biochemical pActivity 6.49
- MAP2K5 (mitogen-activated protein kinase kinase 5): biochemical pActivity 7.2
- MAP2K7 (mitogen-activated protein kinase kinase 7): biochemical pActivity 6.28
- MAP3K10 (mitogen-activated protein kinase kinase kinase 10): biochemical pActivity 5.34
- MAP3K11 (mitogen-activated protein kinase kinase kinase 11): biochemical pActivity 5.24
- MAP3K12 (mitogen-activated protein kinase kinase kinase 12): biochemical pActivity 6.43
- MAP3K13 (mitogen-activated protein kinase kinase kinase 13): biochemical pActivity 6.13
- MAP3K19 (mitogen-activated protein kinase kinase kinase 19): biochemical pActivity 7.8
- MAP3K2 (mitogen-activated protein kinase kinase kinase 2): biochemical pActivity 6.35
- MAP3K20 (mitogen-activated protein kinase kinase kinase 20): biochemical pActivity 5.82
- MAP3K3 (mitogen-activated protein kinase kinase kinase 3): biochemical pActivity 6.89
- MAP3K4 (mitogen-activated protein kinase kinase kinase 4): biochemical pActivity 6.73
- MAP3K9 (mitogen-activated protein kinase kinase kinase 9): biochemical pActivity 5.27
- MAP4K1 (mitogen-activated protein kinase kinase kinase kinase 1): biochemical pActivity 7.03
- MAP4K2 (mitogen-activated protein kinase kinase kinase kinase 2): biochemical pActivity 6.35
- MAP4K3 (mitogen-activated protein kinase kinase kinase kinase 3): biochemical pActivity 6.94
- MAP4K4 (mitogen-activated protein kinase kinase kinase kinase 4): biochemical pActivity 6.21
- MAP4K5 (mitogen-activated protein kinase kinase kinase kinase 5): biochemical pActivity 8.54
- MAPK10 (mitogen-activated protein kinase 10): biochemical pActivity 5.6
- MAPK8 (mitogen-activated protein kinase 8): biochemical pActivity 5.48
- MAST1 (microtubule associated serine/threonine kinase 1): biochemical pActivity 5.26
- MELK (maternal embryonic leucine zipper kinase): biochemical pActivity 5.8
- MERTK (MER proto-oncogene, tyrosine kinase): biochemical pActivity 6.4
- MET (MET proto-oncogene, receptor tyrosine kinase): biochemical pActivity 5.38
- MINK1 (misshapen like kinase 1): biochemical pActivity 7.54
- MST1R (macrophage stimulating 1 receptor): biochemical pActivity 5.08
- NEK2 (NIMA related kinase 2): biochemical pActivity 6.57
- NEK3 (NIMA related kinase 3): biochemical pActivity 5.62
- NUAK1 (NUAK family kinase 1): biochemical pActivity 5.82
- NUAK2 (NUAK family kinase 2): biochemical pActivity 6.85
- PAK1 (p21 (RAC1) activated kinase 1): biochemical pActivity 6.68
- PAK2 (p21 (RAC1) activated kinase 2): biochemical pActivity 7.1
- PAK6 (p21 (RAC1) activated kinase 6): biochemical pActivity 5.12
- PDE4D (phosphodiesterase 4D): biochemical pActivity 5.16
- PRKD1 (protein kinase D1): biochemical pActivity 6.09
- PRKD2 (protein kinase D2): biochemical pActivity 5.96
- PRKD3 (protein kinase D3): biochemical pActivity 5.62
- PTK2 (protein tyrosine kinase 2): biochemical pActivity 5.72
- PTK2B (protein tyrosine kinase 2 beta): biochemical pActivity 5.1
- RPS6KA1 (ribosomal protein S6 kinase A1): biochemical pActivity 5.13
- RPS6KA2 (ribosomal protein S6 kinase A2): biochemical pActivity 5.39
- SIK1 (salt inducible kinase 1): biochemical pActivity 6.66
- SIK2 (salt inducible kinase 2): biochemical pActivity 5.48
- SLC29A1 (solute carrier family 29 member 1 (Augustine blood group)): biochemical pActivity 5.71
- SLK (STE20 like kinase): biochemical pActivity 6.58
- SRC (SRC proto-oncogene, non-receptor tyrosine kinase): biochemical pActivity 5.39
- STK10 (serine/threonine kinase 10): biochemical pActivity 6.68
- STK17A (serine/threonine kinase 17a): biochemical pActivity 6.47
- STK17B (serine/threonine kinase 17b): biochemical pActivity 5.96
- STK24 (serine/threonine kinase 24): biochemical pActivity 8.17
- STK25 (serine/threonine kinase 25): biochemical pActivity 7.92
- STK26 (serine/threonine kinase 26): biochemical pActivity 8.13
- STK3 (serine/threonine kinase 3): biochemical pActivity 7.24
- STK32B (serine/threonine kinase 32B): biochemical pActivity 5.19
- STK33 (serine/threonine kinase 33): biochemical pActivity 6.03
- STK35 (serine/threonine kinase 35): biochemical pActivity 5.35
- STK36 (serine/threonine kinase 36): biochemical pActivity 5.28
- STK4 (serine/threonine kinase 4): biochemical pActivity 6.57
- SYK (spleen associated tyrosine kinase): biochemical pActivity 5.29
- TAOK3 (TAO kinase 3): biochemical pActivity 5.38
- TEK (TEK receptor tyrosine kinase): biochemical pActivity 5.52
- TIE1 (tyrosine kinase with immunoglobulin like and EGF like domains 1): biochemical pActivity 6.41
- TNIK (TRAF2 and NCK interacting kinase): biochemical pActivity 6.85
- TNK2 (tyrosine kinase non receptor 2): biochemical pActivity 6.17
- TXK (TXK tyrosine kinase): biochemical pActivity 5.32
- WEE1 (WEE1 G2 checkpoint kinase): biochemical pActivity 5.39
- WEE2 (WEE2 oocyte meiosis inhibiting kinase): biochemical pActivity 5.89
- YES1 (YES proto-oncogene 1, Src family tyrosine kinase): biochemical pActivity 6.62
